Organism: Caenorhabditis elegans
Source: WormEnrichr library GO Cellular Component AutoRIF Predicted zscore
Set type: genes predicted for the term from their co-expression with genes already linked to it

Genes (200):
Y39G10AR.11, apa-2, hmr-1, sax-2, nrde-3, cnt-2, din-1, Y75B8A.19, lrp-2, syd-2, alg-2, unc-44, pat-3, unc-2, lam-2, sdc-1, efn-4, epg-7, tol-1, daf-3, mtk-1, cdh-3, smc-3, tra-2, lin-59,
T24B8.7, F39C12.1, ama-1, ubr-4, pbrm-1, ZK154.5, soap-1, magi-1, egl-27, cec-8, C52B9.8, zoo-1, rig-4, cbp-1, daf-8, Y32H12A.8, trpp-9, myrf-2, coh-1, mig-38, capg-1, F28H6.4, dpy-27, sec-3, F46H5.4,
Y79H2A.3, rbr-2, plx-2, tam-1, let-363, spr-4, lsy-12, vav-1, abl-1, unc-33, dpy-28, sax-3, ncam-1, ogt-1, crb-1, vab-1, arrd-4, syg-1, igdb-2, sdc-3, plx-1, emb-5, fmi-1, rpi-2, pole-1,
rad-54.L2, daf-2, tbc-11, Y64G10A.7, elks-1, pqn-87, sea-2, ten-1, pqn-41, lgl-1, daf-1, citk-1, isw-1, smk-1, rpm-1, lin-38, baz-2, cht-1, hrpr-1, W07E11.1, lam-1, bltp-2, pek-1, F44F1.6, trr-1,
mtm-3, mep-1, unc-26, ceh-44, C06B8.7, nlr-1, swsn-7, lin-13, sur-2, gex-2, rig-1, cec-5, gei-8, daf-15, let-418, hcp-6, mrck-1, vps-11, unc-73, cdh-1, ebax-1, rme-6, mtm-5, vps-50, ubr-5,
src-1, sma-1, F12F6.1, hgap-2, set-16, sel-2, ptp-3, atg-2, cpsf-1, dpy-22, aat-3, sor-1, nurf-1, sftb-1, unc-70, cam-1, chd-3, dip-2, cdh-4, spat-3, jmjd-2, rgr-1, evl-14, cfz-2, sop-2,
wdfy-3, atm-1, chd-7, top-2, nsy-1, xpo-1, sma-9, jac-1, dnj-27, rbc-1, htt-1, lam-3, bet-2, nhl-3, unc-40, let-765, ssl-1, dcp-66, npp-21, smrd-1, madd-2, dpy-21, pezo-1, mab-20, swsn-4,
F16B12.6, pkn-1, F54B3.1, pqn-65, taf-1, lrk-1, spt-5, uggt-1, C01G6.3, unc-31, let-526, spc-1, gei-4, sax-7, ddr-2, inx-3, epi-1, cfp-1, adr-1, prp-8, gap-2, C35E7.5, teg-4, cls-3, snx-27

Gene set: perinuclear region of cytoplasm (GO:0048471)
